Gene list: 16273092-TableS1a
Species: Homo sapiens
Database: Harmonizome dataset GeneSigDB Published Gene Signatures
Study: PMID:16273092
Link: http://genesigdb.org/genesigdb/signaturedetail.jsp?signatureId=16273092-TableS1a
Set type: PubMedID
Association: gene-PubMedID associations by PubMedID of publication reporting gene signature
Measurement: association by data aggregation

Genes (168):
ABCC3, ABL2, ACSS2, ADAM8, ADAMTS15, ADGRF1, ADISSP, AGPAT5, AHNAK, AIMP2, AKAP12, ALDH1B1, ALG3, ALS2CL, ANAPC1, ANGEL1, ATIC, ATP2B4, BCS1L, BEND3, BID, BMAL1, BMAL2, BOP1, C11ORF48,
C19orf48P, CCDC137, CCDC78, CCDC86, CCNG2, CDCA8, CDK2, CDK4, CFLAR, CGN, CIART, COL1A1, COL5A1, COL8A2, DAB2, DCAF4, DDAH2, DDX10, DDX18, DDX28, DGKA, DHODH, DHRS1, DKC1, DUOX1,
DUSP2, DUSP22, ECE2, EMP1, EPS8L1, ERBB3, ERCC1, EXOSC5, FAM168A, FAM193B, FAM86B1, FAM86B2, FARSA, FARSB, FCHSD1, FGD6, FGF11, FGFBP1, GEMIN5, GPATCH4, GPD1L, GPRC5A, H2AC6, HK2, HS6ST2,
HSPA1B, HSPA6, HSPD1, IMP4, INTS6L, IPO4, IRF9, KCNQ5, KHNYN, KICS2, KRTAP2-3, LAMC2, LINC00173, LSG1, LTBP2, MAP3K6, MCOLN2, MCRIP2, MEAK7, MEG3, METTL1, MIR21, MON1A, MRTO4, MTMR11,
NLE1, NOP16, OR2A7, OVCA2, PCYOX1L, PLD6, PLEC, PLEKHG2, PLEKHG3, PRR5, PTRH2, RABEPK, RCL1, RHBDF1, RNF213, RPP40, RRP9, RUNX1, SAT1, SCFD2, SERPINB1, SESTD1, SFXN4, SLC12A8, SLC19A1,
SLC29A2, SLC6A8, SLITRK6, SMTN, SMURF1, SNORD22, SORD, SORL1, SPTAN1, SRM, SSH3, STMN3, SUPV3L1, TAF4B, TCOF1, TFB2M, TGM1, TGM2, TINF2, TMEM97, TNFAIP2, TRIOBP, TRMT1, TTLL12, TUBA1A,
UBALD1, UBE2D4, UBIAD1, UTP14A, UTP14C, UTP20, UTP25, UTP4, VAMP1, VMP1, WDR12, WDR74, WSB1, XPO5, YPEL3, ZBED2, ZNF236, ZNF667
